PMC8792531-13073 2022 1013 MOESM9 ESM.xlsx-5 Grodzki HEK SARS unique-HEK293 SARS Unique EPHA3
Homo sapiens, Enrichr library Rummagene kinases

Study: PMC8792531
Set type: gene sets mined from supplementary tables of open-access papers
Resource: https://rummagene.com/

Genes (60):
KBTBD7, SLC39A1, ERGIC3, INTS12, DNAH2, STRADA, F8A1, DECR1, TBC1D7, PTCH1, URAD, CTBP2, CCZ1B, INTS6, FBXW10B, GNPTAB, MYH13, CDH2, DAZ1, CCM2, DAZL, RMC1, F8A3, ALG9, DAZ4,
CCDC28A, TMEM39A, RNF7, EPN1, CCZ1, GUCY2D, DAZ2, PKHD1L1, SEC63, TP53, DISP2, FBXW10, PDIA6, EDC4, DAZ3, PEX10, XRN1, THAP7, SARNP, ITFG2, TLNRD1, RFXAP, GNPTG, IGSF11, ERICH6B,
F8A2, CLTC, WDR35, SLC12A9, HAPSTR1, SMCHD1, MTMR9, RFX7, BAX, MPLKIP
